CHRYSOERIOL
Homo sapiens, Probes & Drugs

Targets (13):
- ABCC1 (ATP binding cassette subfamily C member 1 (ABCC1 blood group)): biochemical pActivity 5.52
- ALDH1A1 (aldehyde dehydrogenase 1 family member A1): biochemical pActivity 4.6
- AURKB (aurora kinase B): biochemical pActivity 5.4
- CYP1A1 (cytochrome P450 family 1 subfamily A member 1): biochemical pActivity 7.02
- CYP1A2 (cytochrome P450 family 1 subfamily A member 2): biochemical pActivity 5.95
- CYP1B1 (cytochrome P450 family 1 subfamily B member 1): inhibitor; biochemical pActivity 7.7
- KMT2A (lysine methyltransferase 2A): biochemical pActivity 4.6
- MAPK14 (mitogen-activated protein kinase 14): biochemical pActivity 4.47
- MAPT (microtubule associated protein tau): biochemical pActivity 4.65
- MEN1 (menin 1): biochemical pActivity 4.6
- PHKA2 (phosphorylase kinase regulatory subunit alpha 2): biochemical pActivity 4.8
- POLB (DNA polymerase beta): biochemical pActivity 4.4
- XDH (xanthine dehydrogenase): inhibitor; biochemical pActivity 4.85
